# intraflagellar transport velocity variant

Organism: Caenorhabditis elegans
Source: WormBase phenotype annotations

Animals exhibit variation rate of directed movement of organelles or molecules along microtubules in nerve cell axons, compared to control.

Genes whose perturbation gives this phenotype (1):
- sql-1 (GRIP domain-containing protein): (allele) WBPaper00042072

Identifier: WBPhenotype:0002127
Parent terms: is a intraflagellar transport variant
